Organism: Xenopus laevis
Source: Alliance of Genome Resources disease annotations
Evidence codes: IEA electronic annotation

Associated genes (2):
- adamts10.L (ADAM metallopeptidase with thrombospondin type 1 motif 10 L homeolog): implicated via orthology, IEA based on ADAMTS10 (Hsa)
- adamts10.S (ADAM metallopeptidase with thrombospondin type 1 motif 10 S homeolog): implicated via orthology, IEA based on ADAMTS10 (Hsa)

Disease: Weill-Marchesani syndrome 1
A Weill-Marchesani syndrome that has material basis in homozygous or compound heterozygous mutation in the ADAMTS10 gene on chromosome 19p13.
Identifier: DOID:0061273
Synonyms: ADAMTS10-RELATED CONDITION; WMS1
Parent terms: is a Weill-Marchesani syndrome; is a autosomal recessive disease
